Organism: Xenopus tropicalis
Source: Gene Ontology annotations
Aspect: molecular function
Evidence codes: IBA biological aspect of ancestor; IEA electronic annotation

Genes annotated directly (3):
- abhd11 (abhydrolase domain containing 11): enables, IBA
- abhd5 (abhydrolase domain containing 5): enables, IBA
- abhd8 (abhydrolase domain containing 8): enables, IBA

Genes annotated directly: enables, IEA (19):
LOC100486161, pla1a, LOC100489174, lipi, pnliprp2, nceh1, aadac, LOC394967, pla2g4d, pnliprp1, LOC779885, LOC100486017, lpl, pnlip, lipc, pla2g4f, jmjd7-pla2g4b, lipg, pnliprp3

Further genes annotated to more specific terms (111):
- ptrh2 (peptidyl-tRNA hydrolase 2)
- abhd6 (abhydrolase domain containing 6)
- aarsd1 (alanyl-tRNA synthetase domain containing 1)
- LOC100493819
- ces2.6 (carboxylesterase 2, gene 6)
- aars1 (alanyl-tRNA synthetase 1)
- pafah1b3 (platelet activating factor acetylhydrolase 1b catalytic subunit 3)
- ppme1 (protein phosphatase methylesterase 1)
- ptrh1 (peptidyl-tRNA hydrolase 1 homolog)
- pafah2 (platelet-activating factor acetylhydrolase 2)
- abhd2 (abhydrolase domain containing 2)
- aars2 (alanyl-tRNA synthetase 2, mitochondrial)
- abhd3 (abhydrolase domain containing 3)
- ces2.4 (carboxylesterase 2 gene 4)
- mest (mesoderm specific transcript)
- pnpla1 (patatin like phospholipase domain containing 1)
- plaat1 (phospholipase A and acyltransferase 1)
- pnpla7 (patatin-like phospholipase domain containing 7)
- brd4 (bromodomain containing 4)
- pla2g1bl (phospholipase A2 group IB like)
- LOC100492072 (abhydrolase domain containing 15)
- daglb (diacylglycerol lipase, beta)
- abhd1 (abhydrolase domain containing 1)
- dtd1 (D-aminoacyl-tRNA deacylase 1)
- ldah (lipid droplet associated hydrolase)
- lars1 (leucyl-tRNA synthetase 1)
- pla2g12a (phospholipase A2 group XIIA)
- pla2g7 (phospholipase A2 group VII)
- abhd10 (abhydrolase domain containing 10)
- pla2g1b (phospholipase A2 group IB)
- gdpd3 (glycerophosphodiester phosphodiesterase domain containing 3)
- ptrhd1 (peptidyl-tRNA hydrolase domain containing 1)
- dph7 (diphthamide biosynthesis 7)
- LOC100492667 (phospholipase B1, membrane-associated)
- ces2.3 (carboxylesterase 2 gene 3)
- pgls (6-phosphogluconolactonase)
- abhd4 (abhydrolase domain containing 4)
- cel (carboxyl ester lipase, gene 1)
- pnpla8 (patatin like phospholipase domain containing 8)
- bche (butyrylcholinesterase)
- aoah (acyloxyacyl hydrolase)
- iah1 (iisoamyl acetate hydrolyzing esterase 1 (putative))
- proca1 (protein interacting with cyclin A1)
- pnpla6 (patatin like phospholipase domain containing 6)
- enpp2 (ectonucleotide pyrophosphatase/phosphodiesterase 2)
- rpe65 (retinal pigment epithelium-specific protein 65kDa)
- slc35b3 (solute carrier family 35 member B3)
- LOC116407767
- notum (notum, palmitoleoyl-protein carboxylesterase)
- rgn (regucalcin)
- LOC116408214 (patatin-like phospholipase domain-containing protein 7)
- siae (sialic acid acetylesterase)
- vars1 (valyl-tRNA synthetase 1)
- pla2g2e (phospholipase A2 group IIE)
- LOC100494295 (cholinesterase)
- abhd12 (abhydrolase domain containing 12)
- pla2g15 (phospholipase A2 group XV)
- pla2g12b (phospholipase A2 group XIIB)
- pla2g6 (phospholipase A2 group VI)
- plaat4 (phospholipase A and acyltransferase 4)
- LOC116406709 (hornerin-like)
- pla2g3 (phospholipase A2 group III)
- cel.2 (carboxyl ester lipase, gene 2)
- pnpla4 (patatin like phospholipase domain containing 4)
- mgll (monoglyceride lipase)
- LOC100488279 (pancreatic triacylglycerol lipase)
- dtd2 (D-tyrosyl-tRNA deacylase 2 (putative))
- abhd12b (abhydrolase domain containing 12B)
- plaat3 (phospholipase A and acyltransferase 3)
- LOC116406655 (phospholipase A and acyltransferase 4-like)
- ache (acetylcholinesterase (Cartwright blood group))
- pla2g4a (phospholipase A2 group IVA)
- h6pd (hexose-6-phosphate dehydrogenase (glucose 1-dehydrogenase))
- LOC116406863 (phospholipase A and acyltransferase 4-like)
- lipe (lipase, hormone-sensitive)
- adprs (ADP-ribosylserine hydrolase)
- LOC100495765 (uncharacterized LOC100495765)
- ces2 (carboxylesterase 2 gene 1)
- abhd15 (abhydrolase domain containing 15)
- dagla (diacylglycerol lipase, alpha)
- prdx6 (peroxiredoxin 6)
- ovca2 (OVCA2, serine hydrolase domain containing)
- LOC101732808 (phospholipase B1, membrane-associated)
- LOC116410405
- ddhd2 (DDHD domain containing 2)
- ces2.8 (carboxylesterase 2, gene 8)
- oc90 (otoconin 90)
- pon2 (paraoxonase 2)
- iars2 (isoleucyl-tRNA synthetase 2, mitochondrial)
- plb1 (phospholipase B1)
- prorsd1 (prolyl-tRNA synthetase associated domain containing 1)
- pnpla3 (patatin like phospholipase domain containing 3)
- iars1 (isoleucyl-tRNA synthetase 1)
- mrpl58 (mitochondrial ribosomal protein L58)
- pafah1b2 (platelet activating factor acetylhydrolase 1b catalytic subunit 2)
- abhd16a (abhydrolase domain containing 16A)
- LOC116407702 (phospholipase A2-like)
- bchel (butyrylcholinesterase like)
- lars2 (leucyl-tRNA synthetase 2)
- LOC116410420 (filaggrin-2-like)
- LOC100487482 (pancreatic triacylglycerol lipase)
- ndst1 (N-deacetylase/N-sulfotransferase (heparan glucosaminyl) 1)
- pnpla2 (patatin like phospholipase domain containing 2)
- LOC100487643 (pancreatic triacylglycerol lipase)
- ces2.2 (carboxylesterase 2 gene 2)
- LOC100497652 (probable peptidyl-tRNA hydrolase 2)
- gdpd1 (glycerophosphodiester phosphodiesterase domain containing 1)
- LOC101733311 (phospholipase A and acyltransferase 1-like)
- pla2g2d (phospholipase A2 group IID)
- pla2g10 (phospholipase A2 group X)
- vars2 (valyl-tRNA synthetase 2, mitochondrial)

GO term: carboxylic ester hydrolase activity
Catalysis of the hydrolysis of a carboxylic ester bond.
Identifier: GO:0052689
Parent terms: is a hydrolase activity, acting on ester bonds
Child terms with annotated genes: aminoacyl-tRNA deacylase activity (12); 1-alkyl-2-acetylglycerophosphocholine esterase activity (7); peptidyl-tRNA hydrolase activity (6); arylesterase activity (1); cholinesterase activity (4); gluconolactonase activity (1); A2-type glycerophospholipase activity (31); sterol ester esterase activity (4); triacylglycerol lipase activity (29); 6-phosphogluconolactonase activity (3); short-chain carboxylesterase activity (7); lactonohydrolase activity (1); monoacylglycerol lipase activity (11); acetylalkylglycerol acetylhydrolase activity (1); galactolipase activity (2); retinyl-palmitate esterase activity (5); acyloxyacyl hydrolase activity (1); protein methylesterase activity (1); all-trans-retinyl-ester hydrolase, 11-cis retinol forming activity (1); O-acetyl-ADP-ribose deacetylase activity (1); diphthine methylesterase activity (1); heparan sulfate N-deacetylase activity (1); mycophenolic acid acyl-glucuronide esterase activity (1); carboxylesterase activity (9); A1-type glycerophospholipase activity (38); palmitoleyl hydrolase activity (1)
